Organism: Homo sapiens
Source: DisGeNET, all sources
Class: Disease or Syndrome

Score 0.3 or more (1):
MKKS

Score below 0.1, mostly text-mined (9):
- ADRB2 (adrenoceptor beta 2)
- JAG1 (jagged canonical Notch ligand 1)
- BBS2 (Bardet-Biedl syndrome 2)
- HSP90AA1 (heat shock protein 90 alpha family class A member 1)
- LEPR (leptin receptor)
- MC5R (melanocortin 5 receptor)
- ST13 (ST13 Hsp70 interacting protein)
- STUB1 (STIP1 homology and U-box containing protein 1)
- MKS1 (MKS transition zone complex subunit 1)

Disease: Kaufman-McKusick syndrome
UMLS: C0948368
